# GOCC_SCF_UBIQUITIN_LIGASE_COMPLEX

Organism: Homo sapiens
Source: MSigDB 2026.2.Hs, GO cellular component

SCF ubiquitin ligase complex

Members (89):
CKS1B SKP1 FBXL21P FBXO10 FBXO21 FBXO6 FBXL13 FBXO43 FBXO47 FBXW9 FBXO25 FBXW10 FBXO30 FBH1 BTRC FBXW8 FBXL19 FBXO5 TMEM183A FBXO9 FBXO27 FBXO45 FBXO22 TSPAN17 FBXW5
FBXO3 FBXL2 FBXW2 FBXL12 FBXL20 TRIM21 CACYBP SPSB4 TMEM183BP DMAC2 FBXO41 FBXL6 FBXW7 FBXO28 FBXO31 CKS2 FBXL4 FBXL3 FBXO7 FBXL16 SPSB2 NCCRP1 CUL7 FBXL8 FBXL5
USP47 FBXO24 FBXO32 AMN1 FBXL14 CCNF FBXO38 FBXO40 FBXW11 FBXO33 CUL1 RBX1 FBXO36 FBXO15 FBXO4 FBXW4 FBXO34 CUL5 FBXO16 KDM2B ARIH1 FBXW12 SPSB1 SKP2 FBXO46
FBXO11 FBXO48 FBXO8 FBXO2 CUL2 FBXO44 FBXL7 FBXO42 FBXO39 FBXO17 SPSB3 FBXL17 LMO7 FBXL15

Exact source: GO:0019005
